Transcription factor: ZNF589 (zinc finger protein 589)
Species: Homo sapiens
Database: ChEA3 tissue library, lymphatic
Content: genes co-expressed with the factor in samples of this tissue

Co-expressed genes (300):
CARD11, BLNK, NCF1, NPM1P25, BTK, NGLY1, RBM6, MRPS18AP1, ZNF101, NCF1B, SP140, TLR10, DOK3, PRPF3, VAV1, AIM2, FCRL3, TSPAN33, ARHGAP25, NFKBIE, MCOLN2, RUFY1, ANKRD13A, PPP1R3E, PBX2,
HNRNPUL2, CR2, CLECL1, DTX1, ZNF700, ACIN1, PABPN1, OSCAR, KLHL14, TNFRSF13B, PLEKHO1, SAFB2, CD79B, PSME3IP1, VOPP1, MBD2, CEP250, RBM17, BLK, NCF1C, PTPN18, MAP4K1, CHMP7, CLK2, RILPL2,
GTSF1L, GM2A, IL24, MIOS, AHSA2P, CCDC88B, SEMA7A, PRKCD, CBLN3, CCDC69, ERCC5, GRIPAP1, CEPT1, HLA-DMB, NIBAN3, TIAL1, TCHP, INTS6L, SOWAHD, RP11-364B14.3, SART1, POU2F2, IRF8, CARMIL2, STAT6,
CD22, HCLS1, ACP5, CD19, RP11-75L1.2, CXCR5, HLA-DRB1, ADAT2, HLA-DOB, ZNF182, PDCL3P4, MANBA, CD72, RBM5, AMPD3, COL9A3, GSAP, ALDH5A1, LYN, RP11-488L18.4, GOLGA8A, PRKCB, GAPT, POU2AF1, NAGK,
YPEL3, LILRB1, ANP32A, ZBED5, CLEC17A, GPCPD1, FCMR, VHL, TAF15, CH507-9B2.9, CSK, CTSS, NCKAP1L, TACC3, SRRT, AKAP17A, RPL22, CD180, S100A8, BNIP3P9, TFEB, SPIB, ARAP1, IGHD3-9, SIT1,
DEFT1P, SYK, GRK2, DAP3P2, TMEM268, CDK5R1, ZBTB1, OR7E140P, TRIM52, USF1, MS4A14, PMS2CL, SH3BP5, THOC1, ERP29, WAS, AGER, C2CD5, SPI1, MTMR1, RP11-811O14.1, MARCHF9, GGA3, MSL1, SAFB,
NAPSB, IKZF3, CNR2, NEFLP1, TRIM60P18, CLLU1-AS1, RP13-685P2.7, RP11-889L3.1, PLEK, HNRNPA1P16, HLA-DMA, CYBB, SH2B1, ADAMDEC1, DRAM2, PDCD4, ARL4AP2, RP11-673E1.3, CTD-2062F14.2, PPWD1, UBTF, FNBP4, BANK1, JADE2, OGT,
ZNF580, PAN2, NCBP2, ZNF804A, SFTPB, ARHGAP4, BCL2A1, FUS, ELL3, TTC13, ZNF202, GMIP, KLHDC4, RP11-330H6.5, EHMT2, HNRNPH1, INO80B, CDK5RAP3, MTMR14, CUL9, UNC93B1, RP11-407N8.4, SETP17, ZRSR2, NAP1L1,
CPT1B, PTMAP1, LAX1, IFNLR1, NEUROG3, SOFU1, PLA2G7, EEF1B2, RP11-876N24.1, TCF3, POLM, SFTPA2, MRPS25, E2F5, RNF220, IL18BP, RNASET2, PTPRJ, NFATC2IP, SLC15A2, MBD1, NPIPB5, RASGRP2, BTNL9, GRB2,
PRPF38B, RASAL3, FBXO41, PARP15, PRPF39, FCRL5, ADPGK, GOLGA2P5, CCDC191, SNX10, HNRNPD, FCRLA, RP11-56M3.1, ZNF256, RNF145, CLEC2D, RABEP2, IRF3, RP1-151B14.9, CD27, CLK4, PPP6R1, FAM78A, RP11-401E5.2, LUC7L,
DEFA3, SNRNP70, RPS20P35, AC245015.1, ZNF439, GEN1, EIF1P3, ZFP62, OSBPL11, PABIR2, SH3BP1, NADK, EHBP1L1, OR11H7, BCL2, CDK11A, AKAP8, DENND4B, NPL, HNRNPH3, ZNF783, PAX5, RBM8B, PLEKHA2, C6orf62,
ARHGEF2, RP1-228P16.1, ZNF160, HLA-F, HLA-DOA, ARGLU1, WDR6, TBC1D3L, PTPRO, RP11-554D14.4, TRIM41, RFX5, ENTPD4, CNPY3, TBC1D27P, HDAC3, ARHGAP30, RPL6, RP4-613B23.5, KRT8P27, UPF3A, ZBTB14, RP11-393B14.2, TLR6, PNN
